Organism: Homo sapiens
Source: miEAA, NPInter precursor

microRNAs (1):
hsa-mir-26a-1

microRNA set: ABCB9
